# LEAD LEVELS

Organism: Homo sapiens
Source: Enrichr library GWAS Catalog 2025
Set type: genes mapped to variants associated with a trait
Resource: https://www.ebi.ac.uk/gwas

Genes (33):
CDKL1, EDNRA, EID2, FOXO3, HCAR2, HSBP1, ITPR1, IVNS1ABP, LCMT1, LGALS13, LYPD8, MGMT, MKI67, MLYCD, MTRFR, NEUROD4, ONECUT1, PCSK5, PDIA3, PPARGC1A, PRPF39, RUNX3, SH3BP5L, SMARCA2, SOX1,
SWT1, SYF2, SYT9, TESPA1, TEX29, TTC29, TTLL5, WDR72
